# aminomethyltransferase activity

Organism: Gallus gallus
Source: Gene Ontology annotations
Aspect: molecular function
Evidence codes: IBA biological aspect of ancestor; IDA direct assay; IEA electronic annotation

Catalysis of the reaction: N(6)-[(R)-S(8)-aminomethyldihydrolipoyl]-L-lysyl-[protein] + (6S)-5,6,7,8-tetrahydrofolate = N(6)-[(R)-dihydrolipoyl]-L-lysyl-[protein] + (6R)-5,10-methylene-5,6,7,8-tetrahydrofolate + NH4+.

Genes annotated directly (2):
- AMT (aminomethyltransferase): enables, IDA PMID:1526969; IEA; IBA
- SARDH (sarcosine dehydrogenase): enables, IBA

Identifier: GO:0004047
Parent terms: is a hydroxymethyl-, formyl- and related transferase activity
